# Ferritins (FER)

Organism: Drosophila melanogaster
Source: FlyBase gene groups

Members (3):
- Fer2LCH (Ferritin 2 light chain homologue)
- Fer1HCH (Ferritin 1 heavy chain homologue)
- Fer3HCH (Ferritin 3 heavy chain homologue)

Identifier: FBgg0000649
